Organism: Homo sapiens
Source: miEAA, miRTarBase mature

microRNAs (14):
- hsa-miR-375-3p
- hsa-miR-221-3p
- hsa-miR-543
- hsa-miR-6813-3p
- hsa-miR-17-5p
- hsa-miR-16-5p
- hsa-miR-3613-3p
- hsa-miR-548c-3p
- hsa-miR-377-5p
- hsa-miR-136-5p
- hsa-miR-3200-3p
- hsa-miR-218-5p
- hsa-miR-24-3p
- hsa-miR-4724-3p

microRNA set: EIF4G3
